growth hormone receptor binding
Homo sapiens, Harmonizome dataset GO Molecular Function Annotations 2025

Interacting selectively and non-covalently with the growth hormone receptor. (Gene Ontology, GO_0005131)

Link: http://amigo.geneontology.org/amigo/term/GO:0005131
Set type: molecular function
Association: gene-molecular function associations from curated gene annotations
Measurement: association by literature curation

Genes (10):
CSH1, CSH2, CSHL1, GH1, GH2, JAK1, JAK2, JAK3, SOCS2, TYK2
